Organism: Mus musculus
Source: Enrichr library Tabula Muris
Set type: marker genes of a cell type
Resource: https://tabula-muris.ds.czbiohub.org/

Genes (72):
Nlrp12, Grina, Arg2, Ccr1, Itgam, Dhrs9, S100a9, Cd300lf, Il1rn, Adam8, Bst1, Chi3l1, S100a6, Asprv1, Pygl, Il1r2, S100a8, Prok2, Cd33, Pilra, Tarm1, Lilra6, Dusp1, Csf3r, Rasgrp4,
Lcn2, Slc15a3, Il1b, Mmp9, Trem1, Clec4d, Sfxn5, Fosl2, Fcer1g, Pirb, Alox5, Bmx, Osm, Pla2g7, Hp, S100a11, Cd300lb, Tmem154, Mxd1, Fpr1, Lrg1, Gda, Slc2a3, Trpm2, Cd300ld,
Actn1, Lgals3, Gsr, Hdc, Clec4e, Mmp8, Lilrb4a, Cxcl2, C5ar1, Pglyrp1, Slpi, Cxcr2, Scrg1, Ankrd33b, Tyrobp, Slc7a11, Cebpb, Fpr2, Mmp25, Fgr, Pram1, Slc16a3

Set: Granulocyte Marrow CL:0000094
